microRNA set: ABHD2
Species: Homo sapiens
Database: miEAA, miRTarBase mature

microRNAs (115):
hsa-miR-106b-5p, hsa-miR-1224-3p, hsa-miR-1244, hsa-miR-1252-3p, hsa-miR-1252-5p, hsa-miR-1260a, hsa-miR-1260b, hsa-miR-1264, hsa-miR-127-5p, hsa-miR-1294, hsa-miR-1307-3p, hsa-miR-1343-3p, hsa-miR-150-5p, hsa-miR-15a-5p, hsa-miR-15b-5p, hsa-miR-16-5p, hsa-miR-17-5p, hsa-miR-1827, hsa-miR-186-5p, hsa-miR-195-5p, hsa-miR-196a-5p, hsa-miR-196b-5p, hsa-miR-1976, hsa-miR-20a-5p, hsa-miR-20b-5p,
hsa-miR-2116-3p, hsa-miR-218-5p, hsa-miR-23a-5p, hsa-miR-23b-5p, hsa-miR-24-3p, hsa-miR-2467-3p, hsa-miR-26a-1-3p, hsa-miR-26a-2-3p, hsa-miR-26a-5p, hsa-miR-26b-5p, hsa-miR-3133, hsa-miR-3155a, hsa-miR-3155b, hsa-miR-3161, hsa-miR-335-5p, hsa-miR-33a-3p, hsa-miR-33a-5p, hsa-miR-33b-5p, hsa-miR-340-3p, hsa-miR-3646, hsa-miR-3919, hsa-miR-424-5p, hsa-miR-4271, hsa-miR-4284, hsa-miR-4476,
hsa-miR-449c-3p, hsa-miR-4533, hsa-miR-4638-5p, hsa-miR-4684-3p, hsa-miR-4710, hsa-miR-4713-5p, hsa-miR-4725-3p, hsa-miR-4747-5p, hsa-miR-4756-3p, hsa-miR-4772-3p, hsa-miR-484, hsa-miR-493-3p, hsa-miR-497-5p, hsa-miR-498-5p, hsa-miR-514a-3p, hsa-miR-514b-3p, hsa-miR-518a-5p, hsa-miR-5196-5p, hsa-miR-519d-3p, hsa-miR-527, hsa-miR-532-3p, hsa-miR-548ac, hsa-miR-548ae-3p, hsa-miR-548ag, hsa-miR-548ah-3p,
hsa-miR-548ai, hsa-miR-548aj-3p, hsa-miR-548am-3p, hsa-miR-548aq-3p, hsa-miR-548aw, hsa-miR-548ba, hsa-miR-548bb-3p, hsa-miR-548d-3p, hsa-miR-548h-3p, hsa-miR-548j-3p, hsa-miR-548x-3p, hsa-miR-548z, hsa-miR-5571-5p, hsa-miR-561-5p, hsa-miR-570-5p, hsa-miR-599, hsa-miR-6134, hsa-miR-629-3p, hsa-miR-6741-3p, hsa-miR-6742-3p, hsa-miR-6758-5p, hsa-miR-6780b-5p, hsa-miR-6783-3p, hsa-miR-6783-5p, hsa-miR-6827-3p,
hsa-miR-6828-5p, hsa-miR-6830-5p, hsa-miR-6838-5p, hsa-miR-6852-5p, hsa-miR-6856-5p, hsa-miR-6867-3p, hsa-miR-6876-5p, hsa-miR-6890-3p, hsa-miR-7854-3p, hsa-miR-8080, hsa-miR-8086, hsa-miR-922, hsa-miR-92a-3p, hsa-miR-93-5p, hsa-miR-939-3p
